BIOCARTA_CARDIACEGF_PATHWAY
Mus musculus, MSigDB 2026.2.Mm, BioCarta pathways

Role of EGF Receptor Transactivation by GPCRs in Cardiac Hypertrophy. One of responses to increased blood pressure is cardiac hypertrophy through increased size of ventricular myocardial cells leading to increased thickness of the ventricular walls. Cardiac hypertrophy allows the heart to handle the increased stress caused by elevated blood pressure but is also a risk factor associated with heart disease. Cardiac hypertrophy results from cross-talk between G-protein coupled receptor signaling and the EGF receptor pathway. Several GPCR ligands are known to stimulate cardiac hypertrophy, including factors that regulate blood pressure such as angiotensin II and endothelin- 1. These factors stimulate phospholipase C through Gq activation, and the production of 1P3 and diacylglycerol second messengers. PKC-delta is activated by DAG and interacts with the metalloproteinase ADAM12. ADAM12 cleaves the membrane-bound HB-EGF to release soluble EGF ligand that activates EGF receptor in myocardial cells. EGF receptor activation downstream through small G proteins and the MAP kinase pathway ultimately leads to cardiac hypertrophy. Signals by GPCR ligands such as angiotensin II result in transcriptional translation of immediate early genes like fos and other genes involved in long-term remodeling of heart tissue and the physiological response to stress in the heart such as the atrial natriuretic factor. Factors such as the AKT kinase, reactive oxygen species (ROS) and NE-kB also are involved in signaling that leads to hypertrophy, although their role is not yet clear. Blocking this pathway at various steps may prevent heart disease through the prevention of cardiac hypertrophy, but may also have other consequences.

Members (18):
- Adam12 (ADAM metallopeptidase domain 12)
- Agt (angiotensinogen)
- Agtr2 (angiotensin II receptor, type 2)
- Edn1 (endothelin 1)
- Ednra (endothelin receptor type A)
- Ednrb (endothelin receptor type B)
- Egf (epidermal growth factor)
- Egfr (epidermal growth factor receptor)
- Fos (Fos proto-oncogene, AP-1 transcription factor subunit)
- Hras (Hras proto-oncogene, GTPase)
- Jun (Jun proto-oncogene, AP-1 transcription factor subunit)
- Myc (Myc proto-oncogene, bHLH transcription factor)
- Nfkb1 (nuclear factor of kappa light polypeptide gene enhancer in B cells 1, p105)
- Plcg1 (phospholipase C, gamma 1)
- Prkca (protein kinase C, alpha)
- Prkcb (protein kinase C, beta)
- Rela (Rela proto-oncogene, NFKB subunit)
- Rhoa (ras homolog family member A)
